phosphocholine phosphatase activity
Arabidopsis thaliana, Gene Ontology annotations

Catalysis of the reaction: phosphocholine + H2O = choline + phosphate.

Identifier: GO:0052731
Parent terms: is a phosphatase activity
Aspect: molecular function
Evidence codes: IDA direct assay

Genes annotated directly (1):
- PEPC1 (Pyridoxal phosphate phosphatase-related protein): enables, IDA PMID:22024570
